Organism: Mus musculus
Source: miEAA, miRTarBase mature

microRNAs (12):
- mmu-miR-665-3p
- mmu-miR-3474
- mmu-miR-5135
- mmu-miR-706
- mmu-miR-582-5p
- mmu-miR-5107-5p
- mmu-miR-1195
- mmu-miR-509-5p
- mmu-miR-3089-5p
- mmu-miR-139-5p
- mmu-miR-1306-5p
- mmu-miR-9-5p

microRNA set: Bbs1
